# response to activity (GO:0014823)

Organism: Mus musculus
Source: miEAA, GO Annotations indirect mature

microRNAs (54):
- mmu-miR-101b-3p
- mmu-miR-1894-5p
- mmu-miR-362-3p
- mmu-miR-98-5p
- mmu-miR-21a-5p
- mmu-miR-142a-3p
- mmu-miR-466i-3p
- mmu-miR-324-3p
- mmu-miR-26a-5p
- mmu-miR-30e-5p
- mmu-miR-342-3p
- mmu-miR-466m-3p
- mmu-miR-882
- mmu-miR-181b-5p
- mmu-miR-340-5p
- mmu-miR-335-3p
- mmu-miR-24-3p
- mmu-miR-223-3p
- mmu-miR-410-5p
- mmu-miR-1192
- mmu-miR-363-5p
- mmu-miR-669f-3p
- mmu-miR-3065-5p
- mmu-let-7i-5p
- mmu-miR-3473a
- mmu-miR-350-3p
- mmu-miR-875-5p
- mmu-miR-3072-3p
- mmu-miR-466o-3p
- mmu-miR-669a-3-3p
- mmu-miR-495-3p
- mmu-miR-3082-5p
- mmu-miR-125a-3p
- mmu-miR-466f-3p
- mmu-miR-759
- mmu-miR-329-3p
- mmu-miR-150-5p
- mmu-miR-377-3p
- mmu-miR-7b-5p
- mmu-miR-696
- mmu-miR-185-5p
- mmu-miR-3089-5p
- mmu-miR-669o-3p
- mmu-miR-146a-5p
- mmu-miR-335-5p
- mmu-miR-7a-5p
- mmu-miR-291b-3p
- mmu-miR-1195
- mmu-miR-144-3p
- mmu-miR-451a
- mmu-miR-692
- mmu-miR-713
- mmu-miR-668-3p
- mmu-miR-669a-3p
